# negative regulation of platelet activation

Organism: Homo sapiens
Source: Gene Ontology annotations
Aspect: biological process
Evidence codes: IDA direct assay; IEA electronic annotation; NAS non-traceable author statement; TAS traceable author statement

Any process that decreases the rate or frequency of platelet activation. Platelet activation is a series of progressive, overlapping events triggered by exposure of the platelets to subendothelial tissue.

Genes annotated directly (9):
- PDGFB (platelet derived growth factor subunit B): involved in, IDA PMID:2538439
- NOS3 (nitric oxide synthase 3): involved in, NAS PMID:7504210
- THBD (thrombomodulin): involved in, TAS PMID:17379830
- PDGFA (platelet derived growth factor subunit A): involved in, IDA PMID:2538439
- F2 (coagulation factor II, thrombin): involved in, TAS PMID:17379830
- C1QTNF1 (C1q and TNF related 1): involved in, IDA PMID:16195328
- APOE (apolipoprotein E): involved in, IDA PMID:8995232
- PDGFRA (platelet derived growth factor receptor alpha): involved in, IDA PMID:8188664
- SERPINE2 (serpin family E member 2): involved in, IEA

Further genes annotated to more specific terms (8):
ADAMTS18 ALOX12 CD9 CEACAM1 PRKCD PRKG1 SH2B3 TMX1

Identifier: GO:0010544
Parent terms: is a regulation of platelet activation; is a negative regulation of blood coagulation; is a negative regulation of cell activation
Regulates: negatively regulates platelet activation
Child terms with annotated genes: negative regulation of platelet aggregation (10)
